# Multicopper ferroxidase family

Organism: Homo sapiens
Source: HGNC gene groups

References: PMID:39940646, PMID:35167013.

Members (3):
- CP (ceruloplasmin)
- HEPH (hephaestin)
- HEPHL1 (hephaestin like 1)

Identifier: HGNC group 3426
Parent terms: subgroup of Multicopper oxidase family
